Organism: Homo sapiens
Source: Harmonizome dataset TargetScan Predicted Nonconserved microRNA Targets
Set type: microRNA
Association: target gene-microRNA associations predicted using nonconserved miRNA seed sequences
Measurement: association by computational motif search

Genes (485):
IPCEF1 CHIA ZMYM5 GAS7 ALPK1 REG1B CHEK1 STK16 F8 OPN5 TIPIN MIR646HG RB1CC1 P4HA1 NAIP CHST5 DDX52 USP3 DCUN1D2 SF3A1 ZNF770 DRC1 CFAP43 TUFT1 FADD
TAC4 INSR RNMT CSNK2B SLC38A1 AKAP9 NPHS1 RAB13 MED13L NAAA ELAC1 ALS2 PLEKHB2 GLRA4 RCL1 CRNN SDR39U1 VDAC2 CYP51A1 FAAH NXNL2 PAPOLB LRPPRC TMUB2 UBQLN1
TMEM107 SON RCC1 KMT5B DDB2 HMGN1 EMCN KRTAP5-9 VPS26A PLA2G4C MLPH PIK3C2A ATP13A3 STOML1 IFITM2 AAR2 ACP1 MST1R CCDC12 IFIT2 DDX55 PCYT1A SLC35A4 PKM PAX5
FANCA LARS1 NT5DC3 LSM11 RPS27L SYT4 SIPA1L1 KRTAP1-3 DGKI GDF2 TUBGCP3 APOC3 VPREB1 TMSB4Y PIK3AP1 SLFN11 CCNK CAMKK1 ZNF562 HECA ARAP2 PEF1 UCN2 TAF5L ASCC2
HNRNPUL2 HPDL TLK1 EEFSEC MAGEC2 JMJD6 WIPI2 CISD3 SLC28A3 MATN1 ZDHHC15 PDE7B GAREM2 ELOA IDH3G DYNAP KCTD10 SERPINF2 DNAAF9 ZNF529 BCL11A RABAC1 CHCHD10 GNAI1 RAB40C
DRC4 KRT79 IL2RB RASSF5 DPM2 CDKN2B PSMA5 PDRG1 ASPH DGAT1 MMP8 PCYT1B PIK3R5 WARS1 ADM2 DIRAS1 SCARF2 MTMR9 CENPB TSPEAR HIRA NCAPH2 TH PXDC1 FAIM2
CDH22 TXNDC17 RTL8A PARVG IRF8 PLIN4 ASF1B ZNF506 CFL2 MBNL2 NEK9 VPS41 DIP2A UBQLNL GRK6 SPPL2B KRTAP5-7 KRTAP5-4 ZAP70 STOML3 NCS1 PITPNB TCN2 ABHD14A MAVS
SCARA5 PHLDA3 COL10A1 TMEM92 ZBED4 VGLL2 SNX20 ANKS1A GOLGA7B XRCC3 ACACA GATA3 CDKN2A PARP3 CDH3 HTT DICER1 PAX1 RNF222 MICOS10 DEUP1 ZNF543 SH2D5 AOC3 SRGAP2
ARL10 MGMT ZNF117 TXNRD1 ACTMAP CCNYL1 SUCLG2 CEP164 ADPRHL1 ITPR2 BHLHE22 TRIM68 PTPRU MTHFR TP53TG3C CHST3 TNFRSF1A FYB2 CFAP184 RPL10 GNPDA1 OSGIN2 LRP2 XG TBX1
HTR2C CD34 TRIM29 SYF2 TRPM2 STON1 EIF3B TMEM186 LCT CTSO RNF115 ANKRA2 EGLN3 EEIG1 KCTD13 KCNH1 CALCA GUF1 NAT16 PCDHB7 SHOX ERN1 PKP1 PTF1A NUTM2D
FAM234B GLTPD2 CHKA SIAH3 CDCA4 TLL1 NR3C2 CC2D1B UTY CAB39L CD6 XPNPEP3 TOGARAM1 EOLA2 GPATCH2 SMOC1 SWAP70 ELFN2 LHFPL4 PLXNA4 COMMD10 MARCHF6 CLSTN3 DPT PIM3
KLF3 SNW1 EIF4H TP53TG3 CLSTN1 MTCL2 TRMT5 ALKBH1 SLC17A9 MCM4 TCEAL5 CNTD1 RHOA POP7 TP53TG3B BCAR1 DDX46 SCP2 PIERCE1 MRGPRX4 FBXO4 CD68 DYRK4 MGRN1 ITGB1
INMT TMED4 SMAD9 PCSK6 SRSF6 PITPNM3 TRIM27 CCN4 TSNAXIP1 SEPTIN14 SPRN ARFGEF3 IRF1 CNPPD1 ZMYND11 CYP11B1 TLR5 BEST2 DOCK4 INPP5K MFAP4 PRDM11 ZNF551 DBNDD1 UBE2J1
SMPDL3B ACER2 STRN OGFOD3 TEX35 ZNF318 CALB2 DNAAF8 CYTH2 BPY2C BPY2B SH2D7 INSIG1 BPY2 ST6GALNAC3 ITPR3 PREPL CEACAM1 RAB11FIP1 PHACTR2 REC8 BPIFA2 CPN2 IL3 PTPRN2
AFG2A ATP6AP1 SLC18B1 SLPI UBIAD1 RAB3D DENND11 CDH10 SRSF3 CASP2 COBL SKIDA1 GPR45 DHRS9 CHD7 NEU1 CAMKV ZNF536 EOLA1 SMOX QSOX1 ERV3-1 NTNG1 SLC25A1 UNC13B
ASH1L NAP1L4 LIMS4 ORMDL2 GDF15 P4HTM METTL26 ANTXR1 GARRE1 MMEL1 CCDC68 CA9 RIMKLA IQGAP3 MRS2 LIMS3 AWAT2 QKI SLC35G1 SLC6A16 SEPTIN8 NICN1 FAM174B MYO9A EBP
FOSB BCAP29 HIP1 GAB3 DNAJC5 CDK5R1 LIMA1 ATG101 NGB UMPS EXOSC2 HLX SLC26A4 ASB6 BMPR1B KLHDC7A STX16 RCCD1 ASB13 CCDC121 LGALS9C RAPGEF1 DYRK2 SLC39A1 SECISBP2
SHISA5 CNGB1 SLC17A7 ZFYVE27 KRT31 ARL4C LGALS8 UTP25 NME9 PLIN5 CAPN11 ATXN1 CYP11A1 KIF21B KLHL4 PTP4A2 PLEKHA5 PDZD4 ZDHHC11 TRIM56 GGCX USP30 GXYLT1 SLC6A3 KATNAL1
HESX1 HLA-DRB4 ZNF672 CHRD ZMIZ1 DAP TSHR MEN1 SPIRE2 RBM17 CYBB DNM1 SPR R3HDML PKHD1 HEMK1 ZNF772 RPRD2 SARDH SEC14L1 COG5 AP3B1 DCDC1 SLC71A2 TNS4
SYNCRIP DPPA4 TMEM151B NIPBL RASA4 PRELID3A DBF4 KCNE1 RPS6KA1 CTNND2

Set: hsa-miR-1286
microRNA 1286. microRNAs (miRNAs) are short (20-24 nt) non-coding RNAs that are involved in post-transcriptional regulation of gene expression in multicellular organisms by affecting both the stability and translation of mRNAs. miRNAs are transcribed by RNA polymerase II as part of capped and polyadenylated primary transcripts (pri-miRNAs) that can be either protein-coding or non-coding. The primary transcript is cleaved by the Drosha ribonuclease III enzyme to produce an approximately 70-nt stem-loop precursor miRNA (pre-miRNA), which is further cleaved by the cytoplasmic Dicer ribonuclease to generate the mature miRNA and antisense miRNA star (miRNA*) products. The mature miRNA is incorporated into a RNA-induced silencing complex (RISC), which recognizes target mRNAs through imperfect base pairing with the miRNA and most commonly results in translational inhibition or destabilization of the target mRNA. The RefSeq represents the predicted microRNA stem-loop. [provided by RefSeq, Sep 2009] (NCBI Entrez Gene Database, 100302118)
Link: http://www.targetscan.org/cgi-bin/targetscan/vert_70/targetscan.cgi?mirg=hsa-miR-1286
